Set: HP_TENDON_RUPTURE
Species: Homo sapiens
Database: MSigDB 2026.2.Hs, Human Phenotype Ontology
Description: Tendon rupture. Breakage (tear) of a tendon. [https://orcid.org/0000-0002-0736-9199, PMID:27047816]
Exact source: HP:0100550

Members (7):
COL1A2, COL3A1, EMILIN1, HGD, IFIH1, THBS2, TTR
